Organism: Mus musculus
Source: miEAA, miRWalk GO mature

microRNAs (10):
mmu-miR-190a-5p mmu-miR-24-3p mmu-mir-28a mmu-miR-28a-5p mmu-miR-297a-5p mmu-miR-340-5p mmu-miR-362-5p mmu-miR-425-5p mmu-mir-505 mmu-miR-505-3p

microRNA set: GO0050733 rs domain binding
